# PMC5838208-12539 2018 285 MOESM1 ESM.xlsx-TSS regions-At Least Medium Up Methylated TSS Regions

Organism: Homo sapiens
Source: Enrichr library Rummagene signatures
Set type: gene sets mined from supplementary tables of open-access papers
Resource: https://rummagene.com/

Labelled up (336):
MARCHF11, RIC3, DLEU7, ZFP2, UGT1A10, SPATA31A6, CASP12, MSMP, SCG5, OR5H2, PCDHA6, DPP6, SPATA31A5, CLEC3B, KRT72, CNKSR1, CT47C1, CYP2C19, MTNR1B, ZNF679, GRIK1, CYP26C1, SPATA31C1, GPR26, ZNF208,
PRR23C, CRISP2, UGT1A7, TRPC6, CKMT2, CHRNB4, R3HDM2, PKDREJ, NOL4, CADPS, OR2L5, OR7A2P, ZNF880, ID4, SCGN, GRAMD2A, RHCE, IGSF10, CDH8, KCNE4, AURKC, CT47A3, CALCRL, MILR1, OR4K1,
NLRP7, MTCL1, AQP7, CATSPERT, SPACA1, ARL14, LEP, ADAM12, KLRG1, CRYGS, OR1S2, VN1R5, DEFB116, SRD5A2, CT47A12, RAD51AP2, SOX11, IL2, ZNF735, PCDHGA5, OR2T33, SRY, FBXL7, GBX2, CNGA4,
PLCXD3, CTF1, OR7E24, SYT10, FGF7, ZNF486, CT47A4, DNAH1, OR2M2, SGIP1, FOXD4L1, CCL4L2, CMYA5, PRR23B, CT47A8, KLF1, OR2T8, GRIK2, NEFM, OR5H15, HORMAD2, FOXD4L3, CT47A10, MOV10L1, CYP2C18,
NRK, PCDHGA6, FIGN, NNAT, OR5H1, CRNN, TCAP, SPIC, ADCY7, OR6C75, SCN10A, DNALI1, TMEM132C, PCDHGB5, FOXD4L6, ERN2, OR2M5, LYZL6, GYPB, NKX2-6, SIAH3, OR4N5, OR1S1, NOS3, MTNR1A,
SLC25A52, CCL4L1, ISL1, TEK, MYCT1, SLC15A5, PCDHA10, FGL1, PRDM8, MFSD6L, ZNF99, SULT4A1, L1TD1, TSPYL5, CFAP44, CRHBP, PRSS50, LACTB, GALNT5, FOXG1, CYP2C9, OR8K3, OR2L8, UGT8, SLC25A51,
FOXD4, VN1R17P, SH2D7, PCDH8, NUP210L, PCDHA8, UGT3A1, PCDHGA8, FOXR1, ZNF107, PTPN20, GYPE, IHO1, ZFP42, OR5H8, POU2AF1, CT47A5, DRD5, LAD1, TFAP2E, FIGLA, ZNF729, FRRS1L, ALG1L2, ZIC1,
VSTM2A, ALDH1A1, ARHGAP32, TMEM204, ABCA9, NLRP2, MAGEB4, AMT, GTF2A1L, STON2, NKAPL, CBLN4, PTCHD3, ZNF506, TMEM125, KLHL31, OR2M3, HTRA4, CT47A6, LRIT3, CT47A2, GPR75, CCDC152, TERT, CT47A1,
CCDC196, UGT1A9, TAAR8, CD27, ZFP14, PCDHAC1, ACOX2, KCNG2, OR2T12, NRIP2, KCNA4, ZNF722, MAGEB1, TDRD5, SPATA31A1, LUZP2, KRTCAP3, TLN2, OR1C1, GBP4, SLC25A21, TMPRSS12, MPL, SPATA31C2, SPATA31A3,
OR4S2, RHD, GYPA, SLC25A2, SNAP91, AQP7P3, RSPH10B, TVP23A, MPHOSPH9, RANBP3L, OR10P1, CT47B1, CT47A9, PCDHGB4, SIMC1, OR2M7, PCDH17, FOXD4L4, TACR3, PGAP4, OR14L1, CXCL6, TTR, HTR1B, UPB1,
IZUMO1, IFI44L, SPATA31E1, ZNF121, ALG1, RYR2, RNASE10, VWF, TANC2, OXT, ZNF91, MBD5, PDZRN3, OR52H1, RIN2, OR14A16, PRR23A, OTOL1, PSMA8, PATE2, GRM7, SLC51A, UTS2, CT47A11, CT47A7,
UCN, AQP7B, PCDHGA3, GASK1B, LRATD1, CCL4, LRRTM2, DEFA5, SPATA31A7, CABCOCO1, ALOX15B, NAT8, OR1B1, OPRK1, OR2L3, AVP, TPTE2, HOXD9, GBP7, TLX3, GDF2, LOXL1, UNC5D, FOXD4L5, CXCL5,
FOXI2, OR2L2, CCDC81, TAGLN, PHYHIPL, SCN1A, SLC38A4, SALL4, PRLHR, TAS2R41, OR11G2, TPTE, RSPH10B2, FANCD2OS, REP15, ZNF454, OR52N5, CYP2E1, MTMR7, NAT8B, ZIC5, UGT1A8, APOC1, PP2D1, PCDHGA4,
UGT3A2, RBMXL2, OR51D1, ANGPT2, OR9A2, CERS3, ZNF608, PCDHB3, DHX32, FAT3, MAGEB2

Study: PMC5838208
